# Inip

Organism: Mus musculus
Source: miEAA, miRTarBase mature

microRNAs (12):
mmu-miR-129-1-3p, mmu-miR-129-2-3p, mmu-miR-1896, mmu-miR-290a-5p, mmu-miR-292a-5p, mmu-miR-3064-5p, mmu-miR-3085-3p, mmu-miR-3110-5p, mmu-miR-3470b, mmu-miR-362-5p, mmu-miR-425-5p, mmu-miR-5125
